Transcription factor: ZNF746 (zinc finger protein 746)
Species: Homo sapiens
Database: ChEA3 tissue library, innate immunity
Content: genes co-expressed with the factor in samples of this tissue

Co-expressed genes (300):
PLEKHM1 ZNF646 GSK3A ZSWIM8 PIK3R5 MLLT6 NPLOC4 PLEKHM2 SSH1 FBRS TRAF3 BAHD1 MAFK TFE3 REXO1 ZNF513 GCLM FIZ1 HMGXB3 CAPN15 PHRF1 TJAP1 SRC CTDP1 MED15
PPP1R18 ZNF317 GMIP NACC1 RAB35 E2F4 ABCC1 MAP2K7 ARL8A BRPF1 CHERP ARHGDIA NFE2L2 SRXN1 HMOX1 CEBPB ZBTB7A TEPSIN SPI1 SQSTM1 MAFG MAP7D1 DAGLA PCYT1A MYO9B
AGAP6 SLC10A3 FMNL3 GPR137B E2F3 PHAF1 CYP1B1 TMEM214 TLNRD1 GAK TESK1 PPRC1 PRR14 STK40 LHFPL2 RFFL ATP6V0C SH3BP2 HGS FLCN SETD1B ZNF335 PITPNA FERMT3 GGA1
TOLLIP BICRA CLCN7 CRTC2 ZNF598 DOT1L CLK2 VPS37C UPF1 RNF185 RIOX1 RPRD1B WBP2 MEPCE FKRP JARID2 CPSF7 ZNF865 SLC11A2 IRAK1 ZDHHC5 SUPT6H CCNK CHFR MBD1
TBC1D10B DHX34 AMPD3 ARHGEF2 MAPK13 PTPN23 SEMA6B ZNF384 CANT1 UBAP1 HPS6 UBALD1 DNASE1L1 KMT2B CSGALNACT2 TRAPPC14 DCAF15 SIRPA FBRSL1 EMILIN2 MAFB ZBTB12BP KLF13 ZXDC CACTIN
RUNX1 SNX9 STX3 GATAD2A FBXL12 ZNF787 UNKL ZMIZ2 FOXP4 TMEM259 ATXN2L VAC14 SLC7A11 IRF2BP1 TPRA1 TDP2 RP11-443P15.2 BCL7B TAOK2 USP36 ZFYVE28 C5AR1 PPP1R12C TMEM127 TOR4A
CNOT11 HIVEP1 ACVR1 NAA60 CAMTA2 SLC43A2 RAD23A USP12 SAMD4B RFX1 ATP13A3 ZNF319 RAPGEF1 MBD6 SLC6A6 TMEM138 PPP2R2D MAN2B1 DNAJB12 MOGS IKBKG PPIF EFHD2 SPNS1 PIP4P1
KEAP1 SERPINB8 WIZ TADA2B PRKAG2 SLC4A2 UBN1 KLF16 NINJ1 ATP6V1B2 CH507-9B2.1 TNFRSF1A ETV6 SCAF1 ANXA5 GNA12 MGLL AHRR SGPP2 RAB5C SMG5 SCAF4 ZBTB45 CLN8 PPP1R37
TEX261 AC006449.1 AC006449.2 GPR68 TXNRD1 PHF23 ARHGAP31 SUSD6 RTEL1-TNFRSF6B ARL8B PPAN-P2RY11 TBC1D20 YRDC MT-ND3 FMNL1 CTD-2228K2.1 OSGIN1 SLC43A3 DESI1 PPTC7 PDE4DIP MAP3K11 SETD1A PLCB3 PGAP6
CEP170B RP11-65B7.2 PDE12 KCMF1 TBC1D8 HEBP1 ABCD1 BCL2L2 GGA3 EMD HIVEP3 SGTB OPA3 ITGAX PLEKHO2 NEU3 IRAK2 SLC39A13 AC010980.2 LY6G5B YY1AP1 PCNX3 ERF ADRM1 ATOSB
FOSL1 HSF1 FLVCR2 CC2D1B FTL RP11-274B21.4 YBX3 ZBTB40 CD68 TGFB1 NRBF2 SLC8B1 ZBTB22 SLC16A6 PMM2 RCC2 RNF111 TAF6L MSC ICOSLG NBPF19 MT-ATP6 DNM2 SLC9A8 CTSB
TPP1 ELF4 FOXO4 HS3ST1 ANKLE2 SYVN1 ESRRA EML3 UAP1L1 ABHD16B SPATA2 EID3 PDE4A IL6R SLC12A7 UBE2Q1 VAV1 MPP1 MOB3C KANK1 SEPTIN9 GID4 CNOT3 RANBP3 ACSL1
